Organism: Caenorhabditis elegans
Source: Alliance of Genome Resources disease annotations
Evidence codes: IEA electronic annotation

Associated genes (2):
- aars-2 (Alanine--tRNA ligase, cytoplasmic): implicated via orthology, IEA based on ALA1 (Sce)
- morc-1 (ATPase morc-1): implicated via orthology, IEA based on MORC2 (Hsa)

Further genes annotated to more specific terms (3):
tdpo-1, coa-7, ran-3

Disease: axonal neuropathy
Identifier: DOID:7319
Parent terms: is a neuropathy
Child terms with annotated genes: infection-induced acute-onset axonal neuropathy (1); Autosomal Recessive Spinocerebellar Ataxia with Axonal Neuropathy (2)
